Organism: Homo sapiens
Source: Enrichr library Orphanet Augmented 2021
Set type: genes associated with a disease
Resource: http://www.orphadata.org/

Genes (101):
- AP1M2 (adaptor related protein complex 1 subunit mu 2)
- ARHGEF16 (Rho guanine nucleotide exchange factor 16)
- ASS1 (argininosuccinate synthase 1)
- B3GNT3 (UDP-GlcNAc:betaGal beta-1,3-N-acetylglucosaminyltransferase 3)
- BAIAP2L1 (BAR/IMD domain containing adaptor protein 2 like 1)
- BICDL2 (BICD family like cargo adaptor 2)
- C11orf52 (chromosome 11 open reading frame 52)
- C1orf210 (chromosome 1 open reading frame 210)
- C1orf226 (chromosome 1 open reading frame 226)
- CAMSAP3 (calmodulin regulated spectrin associated protein family member 3)
- CBLC (Cbl proto-oncogene C)
- CDC42BPG (CDC42 binding protein kinase gamma)
- CDH1 (cadherin 1)
- CDS1 (CDP-diacylglycerol synthase 1)
- CGN (cingulin)
- CKMT1A (creatine kinase, mitochondrial 1A)
- CKMT1B (creatine kinase, mitochondrial 1B)
- CLDN3 (claudin 3)
- CLDN4 (claudin 4)
- CLDN7 (claudin 7)
- CNKSR1 (connector enhancer of kinase suppressor of Ras 1)
- COBL (cordon-bleu WH2 repeat protein)
- CRB3 (crumbs cell polarity complex component 3)
- DSG2 (desmoglein 2)
- DSP (desmoplakin)
- EFNA1 (ephrin A1)
- ELF3 (E74 like ETS transcription factor 3)
- ENTPD2 (ectonucleoside triphosphate diphosphohydrolase 2)
- ENTPD8 (ectonucleoside triphosphate diphosphohydrolase 8)
- EPB41L4B (erythrocyte membrane protein band 4.1 like 4B)
- EPCAM (epithelial cell adhesion molecule)
- EPN3 (epsin 3)
- EPPK1 (epiplakin 1)
- ERBB2 (erb-b2 receptor tyrosine kinase 2)
- ERBB3 (erb-b2 receptor tyrosine kinase 3)
- ESRP1 (epithelial splicing regulatory protein 1)
- ESRP2 (epithelial splicing regulatory protein 2)
- FGFR3 (fibroblast growth factor receptor 3)
- FGFR4 (fibroblast growth factor receptor 4)
- FOXA1 (forkhead box A1)
- FUT3 (fucosyltransferase 3 (Lewis blood group))
- GOLT1A (golgi transport 1A)
- GPRIN2 (G protein regulated inducer of neurite outgrowth 2)
- GRB7 (growth factor receptor bound protein 7)
- GRHL2 (grainyhead like transcription factor 2)
- GRTP1 (growth hormone regulated TBC protein 1)
- HSD11B2 (hydroxysteroid 11-beta dehydrogenase 2)
- IGSF9 (immunoglobulin superfamily member 9)
- IL22RA1 (interleukin 22 receptor subunit alpha 1)
- INAVA (innate immunity activator)
- KDF1 (keratinocyte differentiation factor 1)
- KIF12 (kinesin family member 12)
- KRT19 (keratin 19)
- KRT8 (keratin 8)
- LAD1 (ladinin 1)
- MAL2 (mal, T cell differentiation protein 2)
- MAPK15 (mitogen-activated protein kinase 15)
- MARVELD3 (MARVEL domain containing 3)
- MISP (mitotic spindle positioning)
- MMP15 (matrix metallopeptidase 15)
- MST1R (macrophage stimulating 1 receptor)
- MYH14 (myosin heavy chain 14)
- MYO5B (myosin VB)
- NHSL3 (NHS like 3)
- NR2F6 (nuclear receptor subfamily 2 group F member 6)
- NRARP (NOTCH regulated ankyrin repeat protein)
- OR7E14P (olfactory receptor family 7 subfamily E member 14 pseudogene)
- OVOL1 (ovo like transcriptional repressor 1)
- OVOL2 (ovo like zinc finger 2)
- PKP3 (plakophilin 3)
- PLEKHG6 (pleckstrin homology and RhoGEF domain containing G6)
- PRR15 (proline rich 15)
- PRR15L (proline rich 15 like)
- PRRG2 (proline rich and Gla domain 2)
- PRSS8 (serine protease 8)
- PTPRF (protein tyrosine phosphatase receptor type F)
- RAB17 (RAB17, member RAS oncogene family)
- RAB25 (RAB25, member RAS oncogene family)
- RBBP8NL (RBBP8 N-terminal like)
- RHPN2 (rhophilin Rho GTPase binding protein 2)
- S100A14 (S100 calcium binding protein A14)
- SACK1H (scaffolding CK1 anchoring protein H)
- SCNN1A (sodium channel epithelial 1 subunit alpha)
- SDC1 (syndecan 1)
- SEMA3F (semaphorin 3F)
- SLC44A3 (solute carrier family 44 member 3)
- SLC44A4 (solute carrier family 44 member 4)
- SOWAHB (sosondowah ankyrin repeat domain family member B)
- STAP2 (signal transducing adaptor family member 2)
- SYT7 (synaptotagmin 7)
- TEAD3 (TEA domain transcription factor 3)
- TJP3 (tight junction protein 3)
- TMEM125 (transmembrane protein 125)
- TMEM184A (transmembrane protein 184A)
- TMEM54 (transmembrane protein 54)
- TMEM61 (transmembrane protein 61)
- TMPRSS2 (transmembrane serine protease 2)
- TSPAN1 (tetraspanin 1)
- VWA1 (von Willebrand factor A domain containing 1)
- WNK2 (WNK lysine deficient protein kinase 2)
- YBX2 (Y-box binding protein 2)

Gene list: Apparent mineralocorticoid excess ORPHA:320
